# adult neurosecretory cell of pars lateralis

Organism: Drosophila melanogaster
Source: Alliance of Genome Resources curated wild-type expression

Neurosecretory cell of the adult pars lateralis. It follows the nervus corporis cardiaci II to the ring gland (de Velasco et al., 2007).

Genes expressed here (1):
- sNPF (short neuropeptide F precursor): (adult stage, immunohistochemistry) PMID:23760890

Further genes annotated to more specific terms (7):
- AstA-R1 (Allatostatin A receptor 1)
- dimm (dimmed)
- ITP (Ion transport peptide)
- Lk (Leucokinin)
- Lkr (Leucokinin receptor)
- Ptth (Prothoracicotropic hormone)
- Tk (Tachykinin)

Identifier: FBbt:00110568
Synonyms: adult anteriolateral neurosecretory cell; adult l-NSC
Parent terms: is a supraesophageal ganglion neuron; is a neurosecretory cell of pars lateralis; is a neurosecretory cell of adult brain
Child terms with annotated genes: adult ipc-1 neuron (6); adult prothoracic gland innervating neuron PG-LP (2)
